CLOCK (clock circadian regulator) (part 3 of 5)
Homo sapiens, GTRD 20.06

Method: at least one ChIP-seq meta-cluster of the factor in the promoter, -1000 to +100 bp from the transcription start site

Bound genes, continued:
ZNF432, IGLVV-58, ENSG00000280357, AL080276.2, CERT1, ZCCHC18, ZNF213, C2CD3, INVS, SNX21, ZNF567, FERRY3, ENSG00000258665, PDCD4, SV2C, TCF7L2, SMIM19, AP003718.1, ENSG00000273658, CADM1, ZNF561, LINC00601, SH2D2A, H2AC20, TPM2,
H2BC4, LSM14B, LOC124901635, PIAS4, ENSG00000214743, MMAB, FOXA2, STK40, TRABD-AS1, WNT3, SRFBP1, KRABD3, SMAP2, ATOSB, CYP2E1, ZFX, CFL1, BGLAP, AC010319.3, PTPN4, RING1, SLAIN2, SLC25A6P1, RN7SKP132, CCDC88C,
DSTYK, MRPL57P3, FLJ38576, ZFP90, ZNF219, RPS20, FAM187A, AL392046.1, ENSG00000243491, FBXW11, FANCD2, SEPTIN9-DT, ENSG00000176124, ANKRD16, HNRNPA0, AMZ2, GH2, MIR8083, RASAL1, CCDC9, SLIT1, FITM2, ENSG00000231523, ATP6V1G3, MIR6126,
ENSG00000237879, PECR, TOR1AIP1, PCDHGB9P, IRF2BPL, VLDLR, CPNE5, CPLANE2, CGREF1, BEND6, SMG7, ENSG00000179362, RAF1, ATPSCKMT, SLC35F5, ADIG, CHD9, ENSG00000271275, AC023128.1, LHX6, ENSG00000256500, NKD2, ITPR1-DT, MAST2, ZNF713,
MIR6124, SPIRE2, B4GALT5, PTCD1, POTEH, KIF21A, RNU6-919P, ADARB1, SNHG26, SIK2, FIBP, AL161638.1, PTRH2, PDZRN3, ZNF786, ATP5MK, ZYG11B, WWTR1-AS1, NPR3, GLB1L, SHANK2-AS3, SMIM47, AP000785.1, ENSG00000225842, HSD17B1,
CFAP90, TRAPPC2L, PKNOX2, KCNIP4, TRIT1, GPX3, C6orf52, TMEM268, AC008825.1, ST13, RSRC2, PPP2CB, ENSG00000257800, ACTR2, AL450267.1, STX17, AC083843.2, BLOC1S6, MARCHF10-AS1, MGMT, TBX18, ENSG00000216523, ATP6V0E1, CHD3, C3orf38,
ENSG00000237436, COQ7, PSME3, LAT, LVRN, STK25, HIC1, ENSG00000228903, LINC02366, ENSG00000267640, ZNF395, ZBTB47, DHX32, RBM24, ENSG00000249572, ENSG00000256151, PAOX, SSTR3, SHISA5, CGN, KIAA0513, LOC124903883, WAPL-DT, YY1, BAG1,
A2M-AS1, LINC01646, PTBP2, ZNF429, CCHCR1, MRPL4, LINC01806, ASGR2, GPBP1, LINC00929, THRA, AGER, RBBP7, ENSG00000233937, ABHD18, USP48, PPIL1, PDE9A, CHD1, FGFR2, GTF2I, MYRF, LINC03100, TRPC1, CTTNBP2NL,
CCT5, POLR2I, RNVU1-4, MYO9A, SLC11A1, ENSG00000236208, AL596094.1, HOMER2, ABHD11, FMNL1, PLPP1, PIMREG, C1orf56, AC124319.1, FHL1P1, RN7SL244P, GCK, HYOU1, AL133343.1, RNF212, UPF3A, HIBCH, USP16, LNP1, AF121898.1,
HFE, B3GALT9, ZNF648, ENSG00000214106, ANKRD50, NRG2, VWA5B2, OTUB2, USO1, ENSG00000254973, BRPF3, AGAP2, AP003419.2, OXER1, ZNF316, LEMD2, AC079907.1, OR4A16, ENSG00000214546, EXD1, POFUT2, DKK3, AGRN, AC008622.2, PCED1A,
RAD9A, ENSG00000249986, FAM149DP, SCFD1, METTL3, ENSG00000225511, MAP2K4, AC073957.1, ENSG00000267352, LINC00996, ENSG00000230457, PKNOX2-AS1, ENSG00000266904, ESCO1, SLC10A6, STX16-NPEPL1, ENSG00000237200, IRF1, COX5B, TRIM59-IFT80, FAM20B, MUSK, HOXB6, TFB2M, GPHN,
ENSG00000213785, SLC15A3, CHMP3, CZIB, SNX18P2, AC243585.2, TYMP, METAP1, BAG3, MORN5, KGD4, ENSG00000250222, TBC1D1, ACAD11, RNU6-895P, NUBP2, DAB2, LINC01970, AOPEP, CCNK, TMEM138, LINC02280, LOC100507053, IP6K2, ADPGK-AS1,
HSPE1, MRPL40, ENSG00000283402, UBFD1, LINC02762, TEN1, AL365436.2, WDR83OS, GSK3B-DT, ZC3H14, CDK12, MT-TL2, ENSG00000242686, BTBD7, ENSG00000253133, CCNT1, POLA2, MICOS13, CALB2, ING1, IDH1, TMEM128, AC139887.1, XBP1, ENSG00000279724,
DPY19L2P3, UBE4B, SLC22A17, ZNF445, STX16, ASNSD1, CNOT4, PNCK, PPIA, ENSG00000264538, ENSG00000215452, AKT1, TTLL11, ENSG00000234509, AC130650.2, ENSG00000245552, ENSG00000280331, AC108134.2, ENSG00000266050, KCNK9, TFCP2, POLG2, TOGARAM1, MICAL2, DCAF15,
ENSG00000223797, SMG7-AS1, PDP2, DCPH1, AC018521.2, MEIOSIN, HMG20B, NGFR, GPR108, HNRNPC, ENSG00000250031, SLC30A6, SNHG28, SEPTIN7P9, MAP4K4, KCNN3, ENSG00000271664, ENSG00000279689, ENSG00000250644, MED24, ZNF44, MBOAT2, AHSA2P, SMPD1, AHSA1,
PIK3CD, GEMIN4, LRR1, ZNF160, MRPS27, SMAD6, RHOT1, DCTPP1, SLC35H1, LUC7L3, PARP11, CNTN6, RUFY1, ZNF525, PLA2G4C-AS1, FBXW2, KLHL41, LRRC14B, NAP1L1, ENSG00000265356, GLYATL2, PDE1B, IFT81, FIBIN, ENSG00000250750,
PNRC1-DT, PPP2R5C, ENSG00000259370, ENSG00000256984, RNF32, MROH1, AL513211.1, LIMK1, RNF186-AS1, MTND5P11, MEX3B, SFXN5, CXCR6, MAN2C1, ZNRF2, CACNB4, ENSG00000215790, HECW1, SCMH1, USP42, SOCS5, TOX2, ENSG00000260590, DBIL5P, SRCIN1,
P4HTM, RNU6-68P, INKA1, ZNF230-DT, USP3-AS1, EPHX4, AC069234.2, FOXM1, ANKRD55-AS1, ENSG00000254722, URB1, PCMT1, NAA15, PGPEP1, ENSG00000230647, ERP44, LOC105373418, TMPRSS5, CDKAL1, NUP98, ARPC4, DLX3, GKAP1, RAB5B, G3BP2,
SLC8A3, SLC25A32, LINC01833, NSD1, RNU1-123P, NEBL, SLC4A1APP2, NUP37, AC007950.2, PPP1R16B, ICMT-DT, AKAP10, AC100781.1, ENSG00000259943, AC004817.2, AC113192.1, PTH1R, PBK, RCBTB2, SCOC, SLC25A3P1, SRGAP3-AS2, TPD52, MIR141, HDAC3,
ATP5MC1, CYMP, LOC101928881, SAR1A, LOC124907725, H2AX, NPB, AC015849.2, FAM32A, HTR7P1, ENSG00000226419, AC103952.1, CD3D, TM7SF2, RPS3A, LRRC14, LOC124900175, MRPS10, TREX1, UVRAG, DRC9, APH1A, THSD4, GLE1, TMEM86A,
ALDOB, FBXO31, MAG, LOC124901405, PIGV, TAF1, TPD52L2, KCTD17, PIM1, PGLS, CARD8-AS1, TMC8, FLT4, ZNF461, ZDHHC1, NEUROD1, ZC3H7B, ENSG00000279655, RNU4-83P, SLC25A5-AS1, DNAAF4, ZNF10, ENSG00000229947, LOC100419293, ENSG00000279227,
RNU6-982P, FADS6, PMEPA1, SRRM2-AS1, SUGT1, VPS16, AC093904.1, RCAN1, SPNS2, ADAT2, CNTROB, UBAP2, LINC02784, IK, MTDH, RSPH10B, AP4S1, AC068492.1, TRRAP, ACYP2, CAMK2G, KIFC3, NEFM, HS1BP3, RASSF7,
NDUFAF6, ENSG00000283253, PARL, AC026469.1, EPPK1, EPB41L4A-DT, TMEM187, RALYL, CCNL2, ENSG00000228482, TNIK, ENSG00000259066, TAS2R8, ENSG00000226386, SHISA4, LSM4, LYST, ENSG00000124224, RN7SL575P, ATP2A1-AS1, RHPN1, ENSG00000271888, UBE2A, SLTM, ENSG00000141858,
ENSG00000214999, PEDS1-UBE2V1, KIF23-AS1, AGO2, ARPP21, ENSG00000275733, CEBPB-AS1, YJEFN3, ACSM1, AGBL2, GAS5, ENSG00000248101, ENSG00000275942, ENSG00000262728, CCNB3, TNKS, LOC100507384, TBK1, JCAD, AC067750.1, DGKG, LOC646012, PAN3, ENSG00000270975, ENSG00000251439,
SMIM2-AS1, STIP1, RETSAT, LINC01837, INKA2-AS1, DOCK4, AKR1A1, OGFOD2, PPP2R2B, RPS19, ENSG00000213539, ANKHD1-DT, AC104417.2, MIR7845, ENSG00000237945, S100A15A, ZNF691, CBY1, SLC25A28, AL354824.1, ATF7, SCIN, SPPL2B, KLHL32, EIF3I,
PRKCZ, MTSS1, FURIN, SLC25A12, EEF2K, LOC124903615, PDPR, ENSG00000237662, KIF9, ODC1, NPM2, HENMT1, TPST2, AXDND1, SMOX, NFXL1, LZTS2, SNHG7, TGIF1, VIM, SNORA17B, AC020765.2, EIF3D, ZFAND2A-DT, DLG1,
GALK1, ENSG00000267642, IGFBP5, EIF2S2, GABARAPL1, LOC105370941, PGAM5, MIR206, MEN1, ELP2, ENSG00000255872, ATP8A1, TMEM223, MED20, SEC61G, FAM169BP, ENSG00000151067, MAP3K2, GLT8D1, ADK, DCP1B, MYO10, ZNF541, AC007993.2, TNP2,
ATP5MF-PTCD1, ATXN7L3, CWC22, UNC93B1, ZNF354B, FXR2, FEM1A, ENSG00000250106, FOXRED1, RPAP2, LINC02130, DNAH11, AC008572.1, CCT7, MTR, LOC100419851, FAXDC2, BCL2, C19orf44, COX10-DT, ACTL6A, PKDCC, TYW1B, AL008638.3, FOXP2,
DAAM1, PRM3, RNU6-495P, DROSHA, RNF14, ZNF621, ENTPD6, NECTIN2, AC010761.2, AK1, UBE2D1, SEZ6, RPL37P11, ENSG00000226355, PAWRP1, ZNF407, COX8A, SEMA3B, ENSG00000267340, ENSG00000237728, SYSRN, ENSG00000203709, STH, PSMB7, GPR180,
XKR9, FMNL3, ENSG00000234311, SNORA16A, ENSG00000262660, ENSG00000232480, LSM14A, ENSG00000235748, LRRC20, ENSG00000272896, PLPP5, ENSG00000279604, TNFRSF10A, ENSG00000255507, AC005746.1, PIGW, AANAT, CHFR, ENSG00000279886, DAGLA, FLT3LG, AC100835.1, IQCF4P, CAB39P1, ENSG00000249844,
LRRC8C, AC015819.2, SLX4, TMEM59, PHB2, SUGCT, MKRN2, NDUFAF8, BACH2, BUD31, CNPY1, ENSG00000232915, CHAF1A, SPTLC2, JMJD6, CYP2R1, PRKD3-DT, NPL, PPP6R2, ENSG00000214077, SLC67A1, CHST2, LOC107984643, TMOD1, ENSG00000260498,
AC112484.1, PTPRQ, MIR4733, CDC42SE2, FAH, GLIS2, TPT1, ACKR2, DHFR2, TRIM60P3Y, HS3ST1, POP7, LY6H, RCN3, TNFSF13, SPINT2, CEP55, AF064858.3, CCDC154, SPCS1, KCTD2, TMPRSS3, UBR4, BRAT1, MYRIP,
RIMOC1, SUCLA2, LCMT2, FLYWCH2, ZBTB40, MCM7, ARID1B, LINS1, UBOX5, CARS1, AC087392.5, HEXA-AS1, WDR86, VGLL4, ESRP2, SNTB2, ZFAND2A, AP005131.7, TRAPPC2, ENSG00000231711, LNX1-AS2, FHL2, INSL6, BZW1-AS1, ABCG1,
KLHL3, POR, HP1BP3, CLDN16, INTS6, SMIM10L1, TRPC3, TPRG1, PRMT1, AC007314.1, EEF1D, SYT8, ZNF721, CACNG8, CCDC180, DLGAP1-AS4, TRA2B, FZD5, ENSG00000260188, HSD17B13, UBASH3B, TMEM201, MIR3189, PIDD1, GINS3,
MIR3124, CITED1, RND2, AL049840.4, AC006450.2, PYCR3, MYOM2, KRTAP9-6, AC018653.3, RXRB, ENSG00000230310, VWA8, ENSG00000267395, CLUH, CCR3, FBXO38, GCAT, MAOA, MGC16275, DRC10, SLC7A7, LINC01132, MAGOH, WDR82, EPC2,
XYLT2, NKILA, ST18, ENSG00000188185, ERAP2, ALG12, ADCY7, RGL1, CA10, ENSG00000270252, ENSG00000228293, SLC35E1, QKI, ENSG00000243024, NPW, ENSG00000272994, ENSG00000181355, TMEM115, ESYT1, EXOSC2, ENSG00000259700, LINC02901, TRIM14, ANKRD20A11P, CCDC85C,
ELOA, ABT1, MIR3936HG, MIR708, NAIF1, PSMC1, WASHC2FP, PPP5D1P, RPTN, AC061961.1, AKAP1-DT, TUBB, ENSG00000252045, KCNJ3, LOC100421364, AC093732.1, PI4KA, LOC100419755, TMEM260, CRELD1, POLR3E, SUGT1P4-STRA6LP, INO80, RBM47-AS1, SQOR,
AC114730.2, DYNC1H1, GMCL1, MAN1B1-DT, ARAF, FRMD4B, PDXDC2P-NPIPB14P, ENSG00000267858, CHRNA3, MTNAP1, ASH1L, PAF1, GOLT1B, PCBP2, UBXN2B, MAD2L2, RALA, KXD1, RBM15B, HPS1, ENSG00000280607, FAF1, RN7SL140P, PMF1, SPIRE1,
TMA7B, ULK3, ARHGEF3, WIPF2, QDPR, AL445471.2, ENSG00000250646, HSF4, HDAC10, ENSG00000237517, ZNF32, NSUN4, EPAS1, SLC71A2, AL034428.1, MANBAL, CCNJL, GARS1, CBX3P2, MRPL12, MRS2, MNMIP1, RNU6-2, SCNN1B, SP3,
GSN-AS1, AF106564.1, AL133353.1, C1QTNF3, BCAM, IGLL3P, ARF1, URI1, RPLP2, ENSG00000280161, CROCCP1, ENSG00000269588, NXT1, EFHD2, DMRT2, ENSG00000201600, ZNF280C, FUCA1, DNAJC7, ENSG00000262670, MICU1, APRG1, SLC38A4-AS1, ENSG00000218596, DOCK6,
UTP3, ENSG00000247324, FOXO1, IFIH1, CDHR5, BIN1, RIC3, SMURF2, SNAI3-AS1, AC103724.3, CD101, AC148477.2, ENSG00000227302, PGF, OAZ2, AL359258.2, C1orf52, BRF1, ENSG00000281548, TAPT1, SCN1A, PSMD13, AGR3, RCC1, FKBP4,
COMMD4, SIDT2, ZNF30, ENSG00000269622, DERL3, KLHL2, ENSG00000279715, DNAJA3, MYO18B, LINC01506, CDO1, STK11, BTLA, WDR53, ZXDC, ENSG00000256128, ENSG00000182351, EPRS1, TMEM97P1, CCT6B, UVSSA, IER3, ARHGDIA, AL353651.1, DENND6A,
PGBD2, BPNT2, HCP5B, AC009955.4, TMEM53, TSLIG2, KCTD20, TAGAP-AS1, ANKRD13B, SRGAP1, MED29, RAPGEF4-AS1, JAKMIP1-DT, DNAJB9, ADSL, OSCP1, VAMP3, SLMAP, DIMT1, IL17RB, CACNA2D2, DPM1, NGRN, MEGF6, SLC41A1,
RPL26L1-AS1, PPP1R13B, AKAP13, PPIF, AC089999.1, H2AC25, MTG2, ENSG00000271918, AMER3, ASL, ENSG00000269516, C22orf23, CPLX1, SLC37A1, MYL11, ZC3H7A, AC099681.2, DOK7, ENSG00000278621, BBIP1, AEBP1, GART, PLCG1, ENSG00000267652, JAGN1,
TSSC4, CEP164, TNFRSF10A-DT, MICAL3, STT3B, KCNE1, GNG12-AS1, DOCK8, RN7SL23P, LOC389199, RPL34P1, ZDHHC6, FAF2, CLP1, CEP72, ALK, SLC36A4, PRDX6, PNPLA8, AC093512.1, ZBTB4, DEDD, ENSG00000244560, AC015908.2, CIZ1,
AL157413.1, FBXL19, ETV6, CCL5-AS1, XRN2, PSMG3, ABCA17P, LSG1, POLE3, PNN-AS1, TNNT3, PEX11B, RAB3IL1, AL138966.2, AC104365.3, CTNNB1, AC027343.1, EHF, HERC4, DLAT, SRI, NR6A1, RN7SL688P, GLB1, LOC105376805,
ZDHHC23, ANK2, ADAM15, IGLV1-36, HIBADH, PCM1, MTARC1, COL21A1, LOC124904917, SLK, AL357833.1, TRIM40, RN7SKP114, ATXN1L, CDPF1, COA4, MYO19, AK4, TMEM230, STAT4-AS1, NSUN2, AL162713.1, LRRC37A17P, RBX1, GJC3,
CLNS1A, LYRM4, AC104187.1, MEX3C, ANO7, PKMYT1, MIR486-2, CLTCL1, ENSG00000258754, ENSG00000260778, ENSG00000272894, REM2, TIMM17B, ENSG00000268823, ADAMTSL5, CCDC106, HRC, ANKS3, ATR, TIFA, ENSG00000237590, IRAG1-AS1, FSTL4, ORAI2, DMAP1,
ZNF589, MIR638, COMMD9, IFNL4P1, ENSG00000259738, OPTC, AC118755.2, TMCC3, FAM227B, UBAP1, AL390816.2, LOXHD1, CCDC6, MRPS15, RABGGTA, PCID2, SLC25A19, TRAPPC10, ENSG00000273269, SNF8, ENSG00000253975, APLP1, DIAPH3, ENSG00000277966, LINC02851,
ENSG00000242759, MAGI2-AS3, CCDC13-AS1, TDRG1, ZNF622, AOAH, ENSG00000255595, C1orf141, MIR4290, MRPS26, RXRA, STYX, POLD4, SMARCA2, ENSG00000259577, HHATL, CYP1B1-AS1, AC011676.1, APOA2, ITGB3, LOC105374088, ENSG00000279284, MOB3C, SEL1L, FIRRM,
HCFC2, ENSG00000249262, ENSG00000226695, MSH2, CACNA1G, ENSG00000278953, ZNF232, HAUS8P1, ENSG00000227938, SUPT20H, LRWD1, ENSG00000259053, KCTD21-AS1, AP001267.1, STRADB, LGR5, RNU6ATAC6P, AL137060.3, GDPGP1, HCCS-DT, OGT, HIST1H3C, VPS18, PIGH, PFDN1,
SLC6A2, ATP6V1B2, TBP, JPH4, CYB561D2, CEP41, H2BC6, ADM2, IGSF8, BMAL1, CDH23, CXCL2, MIR3143, MBD2, ECT2, ALG8, ZC3H10, MAP1LC3B, ENSG00000256725, GFRA1, CIT, PGBD4P4, SASH1, ENSG00000269139, SLC39A5,
MIR516A1, LINC02541, RPL21P27, ZBTB44-DT, WDR74, RPL10, ZNF623, MTND1P8, ZNF547, GFER, TK1, ENSG00000264488, GGH, MAP3K3, AQP5-AS1, PARN, CCS, KLHL20, GGT1, PHF20L1, NAA50, LOC100131496, ZZZ3, MPP1, ARHGAP33,
ENSG00000262903, AL445490.1, TMEM161A, APBA3, GNPAT, ARRDC1-AS1, H2AZ2, CXXC1, DUSP16, ADD3-AS1, SUMO3, POLR1B, IGFBP7, RTN1, DCUN1D1, SHBG, EMC1-AS1, MAP2K4P1, DACT3-AS1, MIR4258, RBBP4, ASPSCR1, HUNK, GNPTG, ZNF470-DT,
LOC645482, ENSG00000235669, MIR6799, HSPA9, PRR5L, SPART, IMMP2L, ZNF529, TGM2, MARCHF5, CDCA7L, DUSP23, ENSG00000213310, LOC100533708, THAP12, TSPAN5, MIR1343, ENSG00000223528, AC010280.3, ENSG00000254286, ENSG00000272657, AC068993.2, AL117190.2, HSD17B14, MTFP1,
TBC1D17, KRT18P2, NOL11, AC131956.2, AC091965.1, LINC00051, ENSG00000279860, SEC61A1, KANSL1-AS1, SAP30BP, DHX57, SPOCK3, LDB1, SNHG25, GALNT9, CYB5A, PLCD3, VAMP7, FUT8, RANBP1, CHD6, TTC3, PARP10, IRF2, DNM3,
AC009133.2, H3C11, DHDDS, UTP18, GTF2IRD1P1, CDC20-DT, ENSG00000213645, TMEM80, ENSG00000218986, PIK3CB, ENSG00000228404, PRAME, RDM1, LINC00851, VAV3, ACSF3, ENSG00000237163, CHMP6, BRSK2, KCNC3, CPLANE1, AGPAT3, DDX42, EBPL, PAPSS1,
RNU4ATAC11P, SOCS5P2, NFYC, IL12RB1, TMEM135, AC005776.2, ARPC5L, C17orf114, CAMKK1, EEIG1, ENSG00000226580, NRXN2, ENSG00000233613, SLC39A11, LOC100421126, RRAS2, H1-2, CPEB1-AS1, PRSS1, AC091564.5, IGLV3-22, SLC25A53, ENSG00000215368, IPO8, AC104831.1,
ENSG00000259854, RCOR3, AL160006.1, DPF2, PARVG, WDR6, LDB3, AC078962.1, ENSG00000267691, PHACTR3, NRSN2-AS1, CECR2, LMX1B-DT, NFKB2, EMG1-1, DNAI4, ENSG00000233268, CD70, LINC01126, UCHL5, INSIG1, USP32P1, SLC4A2, LMTK1, RPL5P25,
AC104564.2, KPNA1, FAHD1, ENSG00000254518, TANGO6, TAF9, ENSG00000274322, MRPS23, SLC38A6, CENPU, CFAP184, RPL21P11, ENSG00000225413, PGD, UNKL, SNX5, ENSG00000215464, KIF26B-AS1, DDB1, ENSG00000272921, FYN, FOXN3-AS1, NSRP1, EXOSC1, ENSG00000265028,
CLDN7, HEMK1, MPP3, MRGPRG-AS1, PET100, MIR3137, ENSG00000227834, ZNF655, EGR2, AC087164.1, C14orf39, YEATS2, MYG1, INPPL1, ENSG00000178882, L2HGDH, BBC3, FEZ2, RBFOX1, TBC1D10B, GASK1A, ARHGEF10, PTK7, TBC1D8, ARF4,
ENSG00000226810, PPP1CA, ABI3, SLC26A11, TTC7B, C8orf58, GSTO2, FAAP20, PKP3, ENSG00000260657, C16orf46-AS1, BORA, NKAPD1, CAMLG, AC009955.3, MC5R, KLK11, ENSG00000279259, DONSON, RNF166, MAPK1, INO80D, STK33, ENSG00000267475, HPS5,
ENSG00000253549, RAP1GAP, AC091271.1, LINC00513, AL135818.1, MTND4LP23, LOC107985532, LOC100288637, LOC105375759, HNRNPD, CHMP1A, GABRG3, AL356489.1, ENSG00000279838, THOP1, TTC7A, TMEM145, MRPL48, EFCAB14, NLGN4X, ENSG00000280190, H4C11, IGF2BP2-AS1, ADAT3, GEMIN6,
FLJ30679, AC024610.2, ZNF16, LINGO1, UBALD2, Z69720.1, ABCC5-AS1, GALNT13, RNU5E-4P, RPPH1, MIR3178, SFMBT1, AP005131.3, ENSG00000279572, ENSG00000268889, ANTXRL, TMEM101, TUBA8, AP2S1, THNSL1, CYB5R3, ZNHIT6, AC004156.1, HNF4A, RFPL3,
AC005332.1, MED18, DPY19L3, HEBP2, ATP9A, SNORA5A, MIR22HG, MMP19, C14orf132, DCBLD1, HES4, ENSG00000272172, ENSG00000234494, RARG, LINC00869, SNORA21, SWAP70, PCIF1, ENSG00000254010, ENSG00000275674, ENSG00000260519, OBSL1, PHF8, TRCR1, DNAJC28,
AC021087.4, CSRP1, ATP1A4, TAX1BP3, FBXL7, NLRC3, ENSG00000249786, GTPBP6, MIR5692A1, FAM217B, CLLU1-AS1, NXPE2, CLMAT3, ALDH1A2, ENSG00000260352, RPUSD1, C8G, MIR760, ISY1-RAB43, ANKRD10, ENSG00000283445, MRPL44, MKNK2, ARFIP2, ZNF763,
ENSG00000224078, ZNF302, ZRANB2-DT, KMT5C, INTS1, IQANK1, DENND2A, MATCAP2, SYN1, CCDC157, SNCB, MTCH1, TMEM44, USP54, TP53BP1, NDUFS1, CCDC184, PGBD5, HPCAL1, TKTL1, ENSG00000227758, OR2I1, ARID2, PGRMC2, GINS1,
ATP13A5, PI4K2A, CACNA1D, ENSG00000274430, FBXO9, SECISBP2L, CD81, CDK1, IL15RA, MIR6819, PER2, DBNL, GIN1, ALYREF, RUVBL2, ENSG00000253688, ENSG00000233639, ZNF19, PAXIP1-DT, SEPHS1, SPPL2A, GCC2, EIF3L, THBS3, ENSG00000177738,
PANK4, SNORD59A, DAB2IP, ZNF774, MCRIP1, IRF8, HSPB2-C11orf52, AGRP, MTERF3, VTN, EXOC2, MIR5695, EXD3, MLYCD, IDE, AC134043.2, VPS11, PTGIS, RNU6-961P, NAA60, RRP1B, ENSG00000254552, MAP2K5, RAB11B, BRF2,
MTG1, CDNF, FBXO2, IFT140, RTN3, GPANK1, MCF2L, STK11IP, VPS35L, ENSG00000258967, WHAMM, ENSG00000258253, FDFT1, SNX30, AL663074.1, ENSG00000272762, ZNF652-AS1, RUSF1-DT, Z94721.1, ZSCAN20, ANKRD40CL, ANKRD18EP, MYCBP2, SFMBT2, TOX4,
AL022322.2, ENSG00000236519, COL19A1, SCN4A, TOP1MT, TMEM179, HOOK1, CPT1B, E2F3, TPSB2, MIDN, CYBC1, TAMALIN, RN7SKP26, DISP3, ENSG00000235219, OSER1, SLC25A34, GRM8, AC073050.1, KIF13B, ENSG00000203441, ENSG00000186493, UBE2M, IGHE,
ARHGAP12, MPPE1, H2BC26, TBC1D10A, RAB2B, DNAAF8, ATP6V0A2, IAH1, RNU6-1104P, ENSG00000238246, RNFT1, CFAP119, ENSG00000232412, RNU6ATAC11P, ENSG00000214439, CLDN6, RN7SL146P, ETV4, UBP1, FAM181B, ENSG00000259319, SERPINE2, XRN1, ENSG00000260469, USP24,
ZNF263, LOC124909425, ENSG00000198211, DCXR-DT, LINC00960, ENSG00000277108, SSR1, VILL, ADD1, GUSBP11, ENSG00000272192, TAOK1, GGPS1, SUPT7L, SLC6A18, SLIT2, Z98752.4, RNF121, AL450992.1, SCYL3, LINC01104, SAE1, TANAR, PPP4R4, EIF5A,
GTF3C5, BMP7, SYNC, ERGIC2, COL9A2, KDM7A-DT, INKA2, DPYD, ENSG00000228917, SLC35A1, FBXO4, ENSG00000226032, GREB1, DNAJC1, SLC5A3, RBM6, LINC00479, CHKB, SNORD115-14, ENSG00000224829, METTL21A, CAPZB, CCDC102B, EFCAB3, PTCD2,
ANXA6, RARS1, AC005618.2, AC023790.2, RPS6KA2-IT1, GET3, RBFA, ADGRB2, TMEM131L, NUB1, SMC1B, MAEA, RN7SKP91, MFSD11, DYNLT3, IL10RA, HORMAD2-AS1, ENSG00000158169, TMEM186, L3HYPDH, OPLAH, MRPL2, LIMD1, SLC25A35, AL136301.1,
Z82196.2, ENSG00000136315, NLRC5, SPMAP1, ATAD2, TSKU, DNAJB1, NELL2, EXTL2, ENSG00000250727, AC003982.1, PTAR1, ENSG00000244031, FAM237A, ENSG00000237757, ENSG00000231916, ZSWIM6, SLC25A17, RAB37, KLF4P1, DTWD1P1, SOX6, EID1, METTL5, AC018358.1,
ENSG00000279289, LSM8, RELL1, CORO7-PAM16, RITA1, SNX3, HACD3, LOC107984851, RNU6-675P, ENSG00000280431, MAP2K3, SPATA13, ZNF440, RNU6-415P, COX15, KLF13, SSUH2, ETFDH, GRIPAP1, DNAJC27-AS1, RAB3A, CCDC92B, LRSAM1, RNF13, URM1,
MAST3, CCSER2, P4HB, ENSG00000279139, GSR, TELO2, CPEB1, ENSG00000254894, ENSG00000254427, CMTM7, AC025280.1, C19orf47, STAP2, CHD7, KIFC1, NARF-AS2, AIG1, KAZN, PATL2, RGL4, ACHE, GPSM2, SCAMP1-AS1, TBC1D9B, ENSG00000272146,
ZNF706, AC106872.9, PLEKHJ1, NUTM1, C1orf35, AC063919.1, SAMTOR, GTF2A1, LINC02620, ENSG00000259171, SLC10A7, AP001107.4, AP001610.3, LY6D, ENSG00000271741, AC091564.2, ENSG00000205433, LOC124902769, PMF1-BGLAP, TPD52L1, TMEM200A, SLCO3A1, ZNF860, FUZ, QTRT2,
MT1G, SDHAP4, SPTBN4, AC015936.2, RAB7A, GFI1B, ATP2B1, STAC, GNRHR2, ZNF239, SNORA50C, CRPPA, SLF2, TDG, MIR6772, RGS5, TRIM17, RNF114, LOC100130612, DHRS9, MRPS12, AC006441.3, APOLD1, MIR3651, PACSIN1,
INF2, RN7SL145P, AC008735.2, CA5B, PDIA3, AL121987.1, CTR9, DBN1, CLNK, POU6F1, ZWILCH, TXNDC17, TFB1M, AC008937.3, MRPL30, DGAT2-DT, DXO, Vault, SLC37A3, AZIN1, AC011595.2, LINC01250, SPTLC1, ENSG00000266575, EIF3H,
PCDHB13, EP400, ZNF841, RUSF1, TAF4, PSMG1, CRTC2, Z92544.2, PSMD4, AC012676.1, CELSR2, SNRNP200, PPM1D, ERBB2, ZNF555, ZNF79, RTN4R, LMO3, TCP1, PCNX3, SND1, GALNT16, CMTM5, POLL, AC005908.2,
AP001453.2, IER5L, ENSG00000282995, ZNF146, ENSG00000249846, TXNDC12, ATP10A, TGIF2-RAB5IF, DRC5, MXD4, RWDD3-DT, DCLRE1B, ENSG00000279119, ZNF784, AC004771.2, LINC01484, AC092979.1, BCOR, LRCH3, LCN8, LOC101927143, LRPAP1, NEMP1, IVNS1ABP, PAH,
PLK3, ENSG00000233098, NDUFS4, FAM174A-DT, SPAG6, ARFGAP1, TSPAN10, CIROZ, STMN1, ENSG00000278865, ACVR2B, RPS29, GLT8D2, PAFAH2, F2, AC010504.1, CCT6P1, PPP1R11, PACSIN3, AC112491.1, SYVN1, ENSG00000260000, ENSG00000213449, SLC37A4, RTF1,
REXO2, ZNF571-AS1, ENSG00000228703, CYB5D1, LOC730098, FOXH1, VWA3A, RPN1, RNASEH2B, ALG2, LINC02963, RNF10, ENSG00000232595, PURB, MARK3, AL353801.3, FRRS1, ABI1, CYP51A1-AS1, EEF2, SPTBN2, CELF2, PLXNA3, PLEKHB1, ZW10,
MCFD2, RPL23P10, OTUD3, NFKBID, ABR, LENG8, ALDH1A1, CRADD, VASP, AP000936.1, NBEAL2, AC011481.1, CSNK1D, NOP53-AS1, AC020558.2, L3MBTL4, YTHDC1, CCDC171, DDIT4, MIR1250, AC094105.1, LRP10, INTS4, NXNL2, TBL1XR1,
PPBP, EPS8, CMTM3, H4C2, MECOM, TMEM229B, AMIGO3, NDP, ASPM, DALRD3, FDX2, KLF17, PTDSS1, MZF1, ENSG00000232951, KATNA1, COPB2, ATP13A2, LRIG3-DT, AC005005.3, VARS2, ENSG00000232553, ZNF446, MRPL45, UPK3B,
NFATC2IP, INPP5A, CEMIP2, EIF4G1, ZDHHC20, GPD1L, C1QL1, RBMXL1, AL158152.2, SYNJ2BP-COX16, UTP20, WDR41, RNU6-882P, UQCRC2P1, PGGHG, FRG1FP, FDXR, BMP4, MIEN1, CDR2-DT, ENSG00000235924, VPS35, FFAR1, SMPD3, TLN1,
RPL37, ZNF143-AS1, IRAK4, COLGALT1, KCNN2, AL158835.2, UBE2E2, CLPX, NDST1, ANGEL1, POLR1H, GPC1, ZBTB44, H2AC8, NREPP2, TSPAN1, RRP7A, PLXNA1, DLG4, SCAND1, ZNF7, LOC124903852, ENSG00000229017, GAL3ST2, EIF5,
MIR3913-1, ACD, ATP8B2, ENSG00000270578, NEK2, ZNF594, FOXK2, ENSG00000279672, AC004471.2, RPP38, MRPL1, ENSG00000239736, MAF1, SLC48A1, EPHB6, CDC37, METTL14-DT, SQSTM1, TMPRSS11D, ATP6V1B1, WDR5B, HMOX1, HSD3BP2, ENSG00000237782, MIR6803,
POLR2J3-UPK3BL2, PITPNM3, ANKRD7, DCAF13, PTPRF, SAMD3, ELAPOR2, CNGB1, IGFBP4, OR2AQ1P, GPRC5D-AS1, LBX1-AS1, ENSG00000271853, RUVBL1, AC131274.1, ARID5B, AC010307.3, DNAJC5G, PJVK, LRIG3, ENSG00000273933, DNAAF1, MON1A, CD8A, FGF5,
NAT10, DTWD2, AL138831.2, BIVM, ENSG00000064489, SKIC3, BCAR3, MAPRE3-AS1, SGMS1, TBC1D14, LGI4, MAP2, COL22A1, BCKDK, MANEA-DT, TTC8, ENSG00000232492, CCDC47, AC069213.1, ELOVL5, PDZD8, FHDC1, DAPK2, ENSG00000250910, CACNB3,
ENSG00000283214, ZNF385C, PNMA1, HEY1, HLA-DPB1, PPP3R1, RNU6-1013P, ENSG00000257718, SLC24A4, SKP1, ENSG00000234502, LMF2, ENSG00000279113, SH3GL3, ADGRG6, AHCYL1, RNU6-1145P, AC068790.3, ARHGAP1, BBS2, GNL1, FZR1, OTULIN, FAM227A, ADD3,
AC007787.1, NATD1, MBTD1, TMEM208, NEURL4, PIAS1, PXMP2, WNK1, YPEL3, ENSG00000248138, AC116036.2, AGTPBP1, ENSG00000225205, S100A1, AC010969.2, EMC3, ENSG00000259753, MCC, AL645608.1, LINC02517, KRT17, PAXBP1, APBA1, ENSG00000205424, TECPR1,
MIIP, PPP1R3F, ENSG00000228415, BSN, RPS27, TNFSF9, AL031775.2, RPS15, THAP5, MIRLET7I, ENSG00000258989, KLF15, PENK, ZNF775, MRPS25, SGK1, OSGIN1, DENND4B, KDM2B, SETD5, ENSG00000279174, ENSG00000225138, CCNF, JAK1, TRIB3,
ENSG00000279114, CAPRIN1, RAB6B, BX323046.1, CARNMT1, RPSA, FAR2, FAM222A-AS1, ELSPBP1, GPR157, MIR3180-5, FAM221A, ENSG00000271222, ZNF74, ENSG00000274922, SLC6A5, ENSG00000259863, MOCS3, TOMM34, LMBRD2, ENSG00000245904, LRP4-AS1, CPAMD8, POLR2J, IMMP1L,
MRPS2, P2RY11, ALKBH6, TBC1D2, IRS4, ALDOC, LINC01450, ZC3H18, SAFB, ZNF704, RSPH9, HCFC1R1, CIART, AC025048.1, ENSG00000255234, IGF2BP2, AL136131.2, BTN2A1, F11R, ENSG00000228274, DDHD1-DT, SRRM3, PRKACB, LRRC37A5P, PIM2,
AGL, RNF220, HEATR4, ENSG00000273062, NAALADL2, NR1H2, VPS37A, AP1S1, ENSG00000273151, NR3C2, LOC101929494, ANKRD42, STAM, LOC100129215, RUMY2, ENSG00000250979, SNHG3, EARS2, LMNA, WHRN, ARHGAP4, AC005912.2, ENSG00000228247, PRCC, MAN1B1,
GTF2H1, COX7B, TMEM132E, IL9RP5, SLC5A7, KMT2D, DYNLL2, ORMDL2, BCDIN3D, NDST3, RPL31P31, ATL3, DESI2, CDC37L1, AL359711.2, ZNF8-ERVK3-1, TUBGCP2, S100A2, ATP2A3, DAP3, INCENP, CETN1, EP300, ENSG00000218187, AFG3L1P,
FBF1, CFAP100, PAPLN, AC004895.1, SPRING1, LINC00174, RASA3, ENSG00000268173, HLCS, ZNF383, ENSG00000237301, MAB21L4, AL132819.1, ENSG00000279023, NQO1, FAM178B, PRKN, EPHA4, CTNNA1-AS1, ENSG00000267002, IFITM3P2, AC073263.1, MTHFS, LNCOC1, PEX2,
AC018767.2, RPL23AP18, MIR4326, AC064805.1, NR2F1-AS1, TPSP1, GASK1B-AS1, EHBP1-AS1, RANGAP1, KIAA0232, GHET1, KHNYN, AC114488.3, NOA1, ZNF473, AC100797.1, ENSG00000272525, ENSG00000259115, AC022098.4, WNT2B, MIR633, RMI1, LINC01429, DIS3, LOC102724023,
ENSG00000258704, BDH1, ENSG00000200084, C1orf21-DT, ING2, PJA2, MTMR3, CCDC40, SPECC1, MRPL42, TALDO1, ENSG00000254027, PLPPR1, REXO4, KLK8, NAB2, GTF2A1L, P4HA2, RFX8, RBM15, NECTIN4, CYRIB, CFDP1, RN7SL743P, SLC38A7,
ELP5, GIT2, ENSG00000275381, PTGER4, AEBP2, USP13, ENSG00000268049, FJX1, AC005759.1, KIAA1671-AS1, TXNDC11, TMEM121, ATP5MG, AP005137.2, BECN1, RER1, DHRS13, ADA2, RSL1D1, TLE1-DT, UBIAD1, AC005013.1, MVK, ENSG00000171570, PTPRS,
COX14, ENSG00000258633, ALDH3A2, ENSG00000253666, RECK, PRR15, CLIP3, LNCTAM34A, TSPAN8, RAB18, ENSG00000276057, EMG1, SNHG16, SPAG8, AL020994.3, MED16, ENSG00000269590, ENSG00000214581, GGA3, PRICKLE3, LOC124903587, AL358334.3, MIMS1, ALG6, VMA12,
TBC1D16, ALKBH3, AC009133.4, TARBP2, PHTF2, PRIM2, C19orf53, ENSG00000255105, ENSG00000255226, ASAH1, ENSG00000280247, SPATA7, AC068675.1, AC016027.1, ABTB1, ENSG00000280438, FBXL17, CNIH1, PITX1-AS1, LOC107984807, ZNF175, TMEM204, NCK1, STAT2, RNF103-CHMP3,
ERRFI1, SMAD7, KLHL38, TFAP2E-AS1, RNA5SP146, SLC17A3, ENSG00000244585, PRH1, KRI1, ENSG00000259424, TCEANC, NPDC1, SYNRG, SNX25, DZIP3, NSMF, ARPC4-TTLL3, MT-TS1, DARS1-AS1, ENSG00000230564, AL117328.2, DCAF12, VTRNA1-2, ENSG00000141979, CKAP2,
ENSG00000272135, NVL, PDHA1, AL157392.3, MIR4646, AC009522.1, CERS1, PAGE2B, NBN, WDR35-DT, ENSG00000251301, PAQR5-DT, CBX1, ENSG00000267590, OAZ3, ZNF667-AS1, STAU2, PPP1R3E, RPS27A, ZNF805, LOC105371083, TBC1D28, AC040914.1, NDUFA6-DT, RAN,
LETM1, PICART1, SCFD2, AL035404.2, NHLRC3, RAB4A, PSMB3, TXNDC9, HAPSTR1, POP4, TIGD2, NR5A1, ZNF597, TSSK3, ENSG00000259341, ENSG00000231160, TCEA1, HABP4, GNA12, LOC124904411, ADGRA1, TPGS1, LOC105372165, AL359710.1, KIAA1217,
ANAPC11, RPL31P6, RABGAP1, ARVCF, SNHG31, AKR1B15, ZMYM1, C19orf25, NOP56, BPNT1, MEF2C-AS1, SP7, SNRPEP8, CCDC9B, RTN4, MRPL20, RNU6ATAC, ENSG00000250091, CDC34, AC083841.2, COX16, LINC01260, COQ7-DT, BCAS3, SAG,
DDX10, ZNF845, TSTD2, LOC100422453, RPS14, TOB2, MMP2, DNM1, IMPA1, MTAP, SH2B1, SMIM13, PSCA, ALDH1L2, IARS1, DNAH7, CACYBP, ENSG00000224911, LOC100130881, GRK1, PAEP, ZNF821, SPOCK1, TBXT, MIR193BHG,
TSC22D4, SLC33A2, DDX49, SRSF10, ENSG00000205716, TRIM50, DRC7, LOC105377603, ENSG00000230681, PSG10P, PHPT1, TSPOAP1, TRIM3, AC231533.1, TET2, ENSG00000261514, ENSG00000258017, PDLIM7, ARL6IP5, CSNK2B, UQCC5, EIF3E, LRTM2, RYR1, DYNC1LI2,
EPOR, RPL13P14, KDM3A, SZT2, NFATC4, UNKL-AS1, AF129408.1, TRAV20, YIPF2, FANCM, FLG-AS1, USP10, AC025259.1, SP140L, AL137027.1, SLCO5A1, CLPTM1L, AC002553.1, RPL36, CLN8-AS1, PRPF8, IL34, ENSG00000238141, FBXL19-AS1, KPNB1,
SLC31A2, PIGO-AS1, ZFP36L2, KLHL33, IQSEC1, AC091151.1, FKBP15, LTN1, HLTF, LRRC8A, OPA3, AL049796.1, MRPL21, DNAJC6, CCM2, KNL1, RAD51D, AC005901.1, NLGN2, MIR3663, CDHR4, FAM131A, RANBP10, TRAP1, ENSG00000235064,
PHF10, TMED8, JADE2, LOC101926907, AC007114.2, WDR7, LRIG2-DT, ADPRHL1, CATSPER4, CREB3L4, ENSG00000266256, PPP1R12C, ENSG00000276388, MAPK8IP3, CARD14, BOD1L1, MRNIP-DT, PPIC, ZNF276, TMEM254, CHMP7, RPS9, SSBP4, SARAF, RPL13A,
AC092720.1, MS4A18, SNORD84, NHP2, SP110, NCSTN, AL390961.1, SLC22A16, CCDC192, AC021016.3, ENSG00000275647, SLIRP-OT1, AC064801.1, SNORA26, ENSG00000216519, KRT86, DACH1, GNAS-AS1, KCTD14, RHPN1-AS1, SEC23IP, PSPH, ATXN10, ENSG00000275359, PCA3
